Organism: Saccharomyces cerevisiae S288C
Source: Saccharomyces Genome Database phenotype annotations

Genes whose perturbation gives this phenotype (1):
- AGC1 (citrin): null, classical genetics PMID:14622413

Phenotype: respiratory growth: decreased rate (sodium lactate)
Parent terms: is a respiratory growth: decreased rate
